Therapeutic Target Database, literature-reported target

Drugs by highest clinical status
Terminated: ALN-VEG01

Function: Induces endothelial cell proliferation, promotes cell migration, inhibits apoptosis and induces permeabilization of blood vessels. Binds to the FLT1/VEGFR1 and KDR/VEGFR2 receptors, heparan sulfate and heparin. NRP1/Neuropilin-1 binds isoforms VEGF-165 and VEGF-145. Isoform VEGF165B binds to KDR but does not activate downstream signaling pathways, does not activate angiogenesis and inhibits tumor growth. Binding to NRP1 receptor initiates a signaling pathway needed for motor neuron axon guidance and cell body migration, including for the caudal migration of facial motor neurons from rhombomere 4 to rhombomere 6 during embryonic development. Growth factor active in angiogenesis, vasculogenesis and endothelial cell growth.
Class: mRNA target
Synonyms: Vascular permeability factor (mRNA); Vascular endothelial growth factor A (mRNA); VPF (mRNA); VEGF-A (mRNA); VEGF (mRNA)
Gene: VEGFA
Target: VEGF messenger RNA (VEGF mRNA)
